Lymphoma, Follicular
Homo sapiens, miEAA, HMDD precursor

microRNAs (5):
hsa-mir-142, hsa-mir-15a, hsa-mir-17, hsa-mir-31, hsa-mir-618
